Set: LSD1 complex
Species: Homo sapiens
Database: Harmonizome dataset CORUM Protein Complexes
Link: http://mips.helmholtz-muenchen.de/genre/proj/corum/complexdetails.html?id=626
Set type: protein complex
Association: protein-protein complex associations from curated complexes
Measurement: association by literature curation

Genes (13):
- KDM1A (lysine demethylase 1A)
- HMG20B (high mobility group 20B)
- HMG20A (high mobility group 20A)
- RREB1 (ras responsive element binding protein 1)
- CTBP1 (C-terminal binding protein 1)
- ZMYM2 (zinc finger MYM-type containing 2)
- ZNF217 (zinc finger protein 217)
- HSPA1A (heat shock protein family A (Hsp70) member 1A)
- RCOR3 (REST corepressor 3)
- HDAC1 (histone deacetylase 1)
- PHF21A (PHD finger protein 21A)
- PHF21B (PHD finger protein 21B)
- RCOR1 (REST corepressor 1)
